# Acute mountain sickness

Organism: Homo sapiens
Source: DisGeNET, all sources
Class: Disease or Syndrome

Score below 0.1, mostly text-mined (21):
- HIF1A (hypoxia inducible factor 1 subunit alpha)
- VEGFA (vascular endothelial growth factor A)
- ACE (angiotensin I converting enzyme)
- EPO (erythropoietin)
- NOS3 (nitric oxide synthase 3)
- EGLN1 (egl-9 family hypoxia inducible factor 1)
- ADRB2 (adrenoceptor beta 2)
- AGT (angiotensinogen)
- BDKRB1 (bradykinin receptor B1)
- BDKRB2 (bradykinin receptor B2)
- EPAS1 (endothelial PAS domain protein 1)
- GABPA (GA binding protein transcription factor subunit alpha)
- HSPA4 (heat shock protein family A (Hsp70) member 4)
- IL10 (interleukin 10)
- NFE2L2 (NFE2 like bZIP transcription factor 2)
- SPP1 (secreted phosphoprotein 1)
- FGF21 (fibroblast growth factor 21)
- SETD2 (SET domain containing 2, histone lysine methyltransferase)
- HIF1AN (hypoxia inducible factor 1 subunit alpha inhibitor)
- COPD (Pulmonary disease, chronic obstructive, severe early-onset)
- MIR15B (microRNA 15b)

UMLS: C0238284
